Organism: Mus musculus
Source: Enrichr library MGI Mammalian Phenotype 2017
Set type: genes associated with a phenotype

Genes (66):
Acsl5 Adam17 Agap1 Apoe Aspa Asxl1 Barx2 Bmp4 Cdc14b Cisd2 Col4a1 Cstb CTSV Eda Edaradd Efna5 Egfr Ehmt1 Elk4 Elmo3 Ercc2 Fgf10 Fign Fmod Foxe3
Gja1 Gje1 Grip1 Gsdma3 Ikzf2 Inhbb Jag1 Kat14 Klhdc2 Klhl20 Lgr4 Limk2 Lmx1b Lum Map3k1 Mcph1 Mindy1 Msx2 Muc5ac Myo10 Ntrk1 Pax6 Pcdh18 Pitx2 Ppp1r13l
Prmt3 Ptma Pxdn Dsc1 Rxra Sgsh Sh3pxd2b Shroom4 Slc30a4 Slc4a11 Slc4a4 Smurf2 Spns2 Stra6l Tcf7l1 Xpa

Gene list: MP:0001314 corneal opacity
